Organism: Homo sapiens
Source: Enrichr library CellMarker 2024
Set type: marker genes of a cell type
Resource: http://bio-bigdata.hrbmu.edu.cn/CellMarker/

Genes (9):
KRT18, EPCAM, CDH1, KRT8, PIGR, KRT5, GDF15, KRT10, MMP7

Gene set: Epithelial Cell Ovarian Cortex Human
